citrate transport
Sus scrofa, Gene Ontology annotations

The directed movement of citrate, 2-hydroxy-1,2,3-propanetricarboxylate, into, out of or within a cell, or between cells, by means of some agent such as a transporter or pore.

Identifier: GO:0015746
Parent terms: is a tricarboxylic acid transport
Child terms with annotated genes: mitochondrial citrate transmembrane transport (1)
Aspect: biological process
Evidence codes: IBA biological aspect of ancestor; IEA electronic annotation

Genes annotated directly (3):
- SLC13A2 (solute carrier family 13 member 2): involved in, IEA
- SLC13A5 (solute carrier family 13 member 5): involved in, IBA; IEA
- SLC35G1 (solute carrier family 35 member G1): involved in, IEA

Further genes annotated to more specific terms (1):
SLC25A1
